Gene list: positive regulation of epidermal growth factor receptor signaling pathway (GO:0045742)
Species: Drosophila melanogaster
Database: FlyEnrichr library GO Biological Process GeneRIF Predicted zscore
Set type: genes predicted for the term from their co-expression with genes already linked to it

Genes (114):
gogo en CBP psq E(spl)mgamma-HLH klar salm ptc uif nkd ft ci trn pon pyd EcR PlexB 18w shg sinu ab Psi N Hsp27 E(spl)m8-HLH
E(spl)m7-HLH tnc eyg Cad99C pod1 Toll-7 br ato fra zip Act5C rst brk grh pk robo2 wnd kkv fw Ptp10D so sd sano jing wg
rump emc Nrg tkv numb Cirl mid S ss Mmp2 Dlish Fas3 CtBP knk ttk Gli noc ed lbl gukh sdk Inx3 Src42A hh hth
Inx2 Dad Dll bowl B-H1 fj vari kug Cad96Ca mth crb hbs Ser drl mirr ec Nrx-IV heph hid Ance sas shf stan dlp tara
gl esn Sema2b B-H2 ds ogre Delta ihog eya Wnt5 dac Tollo rols fz2
